Organism: Xenopus tropicalis
Source: Gene Ontology annotations
Aspect: molecular function
Evidence codes: IBA biological aspect of ancestor; IEA electronic annotation

Genes annotated directly (3):
- calhm4 (calcium homeostasis modulator family member 4): enables, IBA
- gpr6: enables, IBA
- s1pr2: enables, IEA; IBA

Genes annotated directly: enables, IEA (4):
s1pr1, s1pr3, s1pr4, s1pr5

GO term: sphingosine-1-phosphate receptor activity
Combining with the sphingolipid sphingosine-1-phosphate (S1P), and transmitting the signal across the membrane by activating an associated G-protein.
Identifier: GO:0038036
Synonyms: S1P receptor activity
Parent terms: is a bioactive lipid receptor activity
